Organism: Homo sapiens
Source: Enrichr library Rummagene kinases
Set type: gene sets mined from supplementary tables of open-access papers
Resource: https://rummagene.com/

Genes (129):
RBX1 ITSN2 ATAD3A DLG2 AGO2 KIFAP3 SUMO2 YWHAQ ATAD3B TRAF3 HEY2 MEN1 ABL1 CASP2 DLG3 CBS RAD21 KAT8 MAP3K10 BIRC5 LRP2 ACTN2 MAPK6 SHANK2 EHMT2
VTA1 BIRC2 KCNJ4 MAPK8IP2 SREBF2 PRKN TP63 DYNLL2 MAP2K4 CARM1 TP53 SIN3A CFLAR CTBP1 KAT2B GRIK5 VCL FOXP1 CABIN1 HDAC1 KCNA4 ADAM22 DLGAP1 CREBBP APC
UBE2I MEF2D TUBG1 HDAC5 INSR CLTC RBBP8 NCOR1 SNCA PLK1 NUB1 DCC YWHAG INPPL1 HGD HGS CEP126 DICER1 TGIF1 CASP3 CHD3 GRIN2B NFYC GTF2B RCOR1
SERPINH1 EGFR LGI1 HDAC6 DLG1 RAC1 AKT1 SUB1 HIP1 WAS EP300 TPR MAPK7 PRKACA DISC1 ASH2L REST UBC SORBS1 CDC42 CASK HSD11B2 SMARCA4 DLG4 PFDN1
GEMIN4 SUMO1 GIGYF2 CDYL CTBP2 KDM1A AGO4 MAP3K11 ZEB1 GORASP1 ERBB2 BRCA1 HDAC4 CTTN HSPB1 NLGN3 SRGAP2 ODF2L PTK2B ATAD3C MEF2A HDAC2 CBL TNF CTNNA1
FXR2 YWHAE MDM2 CASP8

Gene list: PMC3669416-pone.0064838.s001.xls-wHTT-EGFR EGFR
Study: PMC3669416
